Organism: Homo sapiens
Source: miEAA, miRTarBase mature

microRNAs (9):
hsa-miR-101-3p, hsa-miR-105-5p, hsa-miR-136-3p, hsa-miR-142-3p, hsa-miR-423-5p, hsa-miR-6073, hsa-miR-7852-3p, hsa-miR-7853-5p, hsa-miR-877-3p

microRNA set: PRPF38B
